Organism: Homo sapiens
Source: Enrichr library ARCHS4 TFs Coexp
Set type: genes whose expression correlates most with the named gene across public RNA-seq samples
Resource: http://amp.pharm.mssm.edu/archs4

Genes (299):
ACTB, AF131216.1, AHCY, ALDH16A1, ALDH1B1, ALYREF, APEX1, APRT, ATIC, AURKB, BANF1, BAX, BIRC5, BMS1P13, BUB1B, C1QBP, CAD, CBX2, CCNF, CCT6A, CCT7, CDC20, CDC25A, CDC6, CDCA4,
CDCA5, CDCA7, CDCA7L, CDCA8, CDT1, CENPM, CENPU, CENPW, CEP55, CHAF1A, CHEK1, CLN6, CMTM3, CNN2, COX17P1, CPA6, CTD-2116N17.1, CTPS1, DARS2, DCTPP1, DDX11, DDX39A, DHFR, DHFRP1, DKC1,
DPPA4, DSN1, DTL, DTYMK, E2F1, EEF1A1, EEF1G, EFTUD2, EIF3D, EIF4EBP1, EIF5A, EIF6, ERCC2, ERH, ESPL1, FAM86FP, FANCG, FANCI, FASTKD4, FEN1, FOXM1, FUS, G3BP1, GAPDH, GART,
GATAD2A, GEMIN4, GINS1, GINS2, GMNN, GPX7, H2AX, HASPIN, HAUS5, HCFC1, HDAC1, HELLS, HMGA1, HMGB2, HNRNPA1, HNRNPAB, HNRNPC, HNRNPD, HNRNPF, HNRNPL, HNRNPM, HNRNPUL1, HSPD1, IFRD2, IGF2BP1,
IGF2BP3, ILF2, ILF3, IMPDH2, INCENP, IPO4, IPO5, JPT2, KHSRP, KIF18B, KIF22, KIF4A, KIFC1, LARP1, LARS1, LAS1L, LDHB, LETM1, LIG1, LIN28A, LMAN2, LMNB1, LMNB2, LRRC75A, LSM12,
LSM4, MAD2L2, MAPK7, MCM10, MCM2, MCM3, MCM4, MCM5, MCM6, MCM7, MEA1, METTL13, MKI67, MRPL12, MRPL37, MRPL4, MRPS16, MRTO4, MSH2, MSH6, MSTO1, MTA2, MTHFD1, MTMR14, MYBBP1A,
MYBL2, MYO19, NABP2, NACC1, NASP, NAT10, NCAPD2, NCAPG2, NCAPH, NHP2, NME1, NME1-NME2, NME2, NME4, NOLC1, NONO, NOP14, NPM1, NPM3, NUP205, NUSAP1, NUTF2, OAF, ORC1, PA2G4,
PAICS, PARP1, PCLAF, PCNA, PES1, PFAS, PFN1, PGAM5, PHB1, PHC1, PHGDH, PKMYT1, PLK1, POLA2, POLD1, POLD2, PPIA, PPM1G, PPM1N, PPP1CA, PRMT1, PRPF19, PSMB2, PSME3, PTBP1,
RAD54L, RAN, RAVER1, RCC1, RCC2, RECQL4, RFC2, RFC3, RFC4, RFWD3, RITA1, RMI2, RNASEH2A, RP11-404K5.1, RP11-424C20.2, RPL10A, RPL12, RPL18, RPL18A, RPL27, RPL29, RPL3, RPL7A, RPL8, RPLP0,
RPS10, RPS11, RPS15, RPS2, RPS2P5, RPS3, RPS6, RPSA, RRM2, RRP1B, SAE1, SEPHS1, SERBP1, SF3B3, SF3B4, SF3B5, SHMT2, SINHCAF, SKA3, SLC1A5, SLC25A6, SLC29A1, SLC39A1, SLC7A1, SLC7A3,
SMARCC1, SNRPA, SNRPB, SNRPD2, SPC24, SPINDOC, SRM, SRSF2, SRSF7, SRSF9, SSRP1, STOML2, SUPT16H, SYNCRIP, TCF19, TCF3, TCOF1, TFDP1, TGIF2, THRAP3, TICRR, TIMELESS, TK1, TKT, TOMM40,
TONSL, TPX2, TRAP1, TRIM28, TSR1, TTF2, TTLL12, TUBA1B, TUBB, TYMS, UBAP2L, UNG, UTP20, VOPP1, VRTN, WDHD1, WDR76, WDR88, XPO5, XRCC5, XRCC6, YWHAE, ZSCAN10, ZWINT

Gene list: TP53 human tf ARCHS4 coexpression
